Organism: Homo sapiens
Source: Harmonizome dataset GDSC Cell Line Gene Expression Profiles
Set type: cell line
Association: gene-cell line associations by differential expression of gene across cell lines
Measurement: gene expression by microarray

High expression (103):
STX4 BCL7C PRR14 VKORC1 DXO SDF2L1 ABI3BP SSR1 RPP40 TRIM45 PHKG2 MANF HYOU1 RPN1 HSPA5 MSTO1 AP2M1 SLC16A2 CPA3 RNF40 PAK1IP1 TMEM14B CUTA PSMG1 TPM4
DIXDC1 RNH1 CAP2 SNTB2 PDE1C CRELD2 TCTA SH3BGR APOOL ISOC2 HACD2 RRAGC CBR3 CDC42 CDK2AP2 FICD ORAI3 ARMCX3 HSD17B4 SRPRB MTCH2 ACTA2 NELFE CHRDL1 TNFRSF9
FKBP2 REXO2 CNN1 GLRX2 UBE2A NOL7 SEC61A1 HPD FLNA F8 CRELD1 PEF1 PLXDC1 KIF13A JRKL GRIN2D JPH2 GMPPA TCEAL4 COPA ASTE1 PEA15 ESD ZNF668 LOX
POSTN CMKLR2 QPCTL SERPINB6 IFT122 HSPB2 CLIC1 ZFAND3 USP47 BCKDK SPAG16 ANKRD26 CAPN11 EMD HCG18 ADAM12 STIM1 MOSPD2 GMPS AMT B4GALT2 PLP2 UQCRC1 PDIA4 PTX3
NUCB2 COL1A2 SERGEF

Low expression (188):
THUMPD2, CHRNA5, POLG2, SLC29A3, MAEA, CTSK, H3-3B, PITPNC1, CAMK2B, HOXB5, SEC24B, REEP1, ANKRD17, COMMD1, PCGF3, NDE1, GRSF1, DHX15, CDK3, ANKRD2, SLC39A4, LRRC20, UTP3, EIF4B, SPRY1,
YTHDC1, POLR2B, MGAT4A, ZNF675, CCR2, IGLJ3, CENPC, PTCD3, MED28, OR1G1, GPSM3, COG2, H4C1, GPR137B, LPCAT3, PDS5A, CYP1A1, DUOX1, RFPL3S, ANK2, LIN28A, GAK, TRIB3, DCK, ZNF10,
MS4A1, DLX4, CAND1, H2AC14, ATF7IP2, CEACAM1, HEBP1, ARID3A, MED9, MSRB1, CARF, PHF10, CNKSR2, DNAH3, ST6GAL1, NDRG1, DKFZP434A062, BLTP1, SKAP2, CTBP1, NELFA, RNF4, CHD7, ADD3, ARHGEF17,
PLCG2, ANKRD46, METAP1, HPX, TRIM31, SRGAP3, IFNA17, PYY, NUDT9, SLC7A4, CCDC88C, RFC1, PDE7B, SLC4A1AP, PUM2, SLC26A3, SLCO3A1, LEMD3, RNF44, G6PC2, LIPE, GRPEL1, LIG4, SRBD1, KLK10,
CSTF3, MRFAP1L1, PAK5, CHRNE, QPCT, EIF4ENIF1, RORA, STX18, FGF4, KLF13, GSTCD, MYOC, H2AC4, GTF3C2, REV1, SLC6A2, DDIT4, LARP7, GMCL1, GPR21, LEF1, EIF4E, ZNF480, KLK11, STRN3,
PARP11, PRKX, KLK8, RHO, E2F6, TWNK, OVGP1, APOBEC3B, HOXD9, NEMF, TSFM, CABP1, CLEC11A, ZNF518A, CACNG4, NEO1, CDK5RAP3, WNT10B, AQP6, MAPKAPK5, MEP1B, PRDM10, CYP2C18, FEZ1, EML4,
FOLR2, STRN, TAF4, GMEB1, PRKCZ, ADAMTS5, TMLHE, FBXO34, NBR2, FBXL14, PRKN, TFCP2, PLA2G7, GPR171, SIGIRR, FMOD, PLAGL2, RPL9, PMPCA, SYNGR4, LONRF3, CNTNAP3B, SLITRK3, ZNF516, DHX40,
LRRC8B, LENEP, LAX1, SPRR1A, MSX1, MPL, BANK1, ISYNA1, FCGBP, MMP27, FMO6P, MC2R, LIAS

Gene list: no-10
